# PD183138

Organism: Homo sapiens
Source: Probes & Drugs

Targets (11):
- HDAC1 (histone deacetylase 1): biochemical pActivity 7.14; cellular pActivity 7.14
- HDAC10 (histone deacetylase 10): biochemical pActivity 7.14; cellular pActivity 7.14
- HDAC11 (histone deacetylase 11): biochemical pActivity 7.14; cellular pActivity 7.14
- HDAC2 (histone deacetylase 2): biochemical pActivity 7.14; cellular pActivity 7.14
- HDAC3 (histone deacetylase 3): biochemical pActivity 7.14; cellular pActivity 7.14
- HDAC4 (histone deacetylase 4): biochemical pActivity 7.14; cellular pActivity 7.14
- HDAC5 (histone deacetylase 5): biochemical pActivity 7.14; cellular pActivity 7.14
- HDAC6 (histone deacetylase 6): biochemical pActivity 7.14; cellular pActivity 7.14
- HDAC7 (histone deacetylase 7): biochemical pActivity 7.14; cellular pActivity 7.14
- HDAC8 (histone deacetylase 8): biochemical pActivity 7.14; cellular pActivity 7.14
- HDAC9 (histone deacetylase 9): biochemical pActivity 7.14; cellular pActivity 7.14
